# syndromic microphthalmia 2

Organism: Homo sapiens
Source: DISEASES (Jensen lab), knowledge channel; confidence from 1 to 5

A syndromic microphthalmia characterized by ocular defects including microphthalmia, microcornea, and congentital cataract; facial dysmorphism including septate nasal cartilage with high nasal bridge; congenital heart defects, most commonly a septal defect; and dental anomalies, most commonly persistent primary teeth and radiculomegaly that has material basis in mutation in the BCL6 corepressor gene on chromosome Xp11.

Genes annotated directly (1):
- BCOR (BCL6 corepressor): confidence 5, MedlinePlus

Identifier: DOID:0111809
Synonyms: ANOP2; cataract-microphthalmia-radiculomegaly-cardiac septal defect syndrome; cataracts, microphthalmia, radiculomegaly and septal heart defects; MAA2; Marashi Gorlin syndrome; MCOPS2
Parent terms: is a X-linked dominant disease; is a syndromic microphthalmia; is a heart septal defect; is a cataract
